Organism: Homo sapiens
Source: Harmonizome dataset Sanger Dependency Map Cancer Cell Line Proteomics
Set type: cell line
Association: gene-cell line associations by differential expression of genes across cell lines
Measurement: protein expression by mass spectrometry

Higher abundance (99):
ABAT, SMARCA5, CDCA7L, ME2, F5, CHMP1B, TARDBP, EPB41, ELAVL1, SNRPD1, ADNP, STXBP1, SUGP2, GPT2, HNRNPA1, ARF5, PSIP1, REPIN1, VPS4B, GDI1, LRBA, CDC34, LANCL1, VTN, RBM10,
KIF1A, CKAP2, NCBP2, XRCC6, PCM1, TUBB2B, LOC105377500, TRC-GCA13-1, UBE2S, CSNK2B, LIG3, LONP1, RPRD1A, HSD17B11, PCNT, DCUN1D5, LSM14B, PHIP, CRNKL1, KIF5C, PNRC1, NCBP1, RCC2, SMAD4, SLC1A5,
RBM39, XRCC1, LRRK1, DDX6, HNRNPUL1, TBCC, TNPO2, PRPF31, BUD31, EPB41L2, SYT11, GTF2I, HDHD2, ADGRG1, DIS3, GLUL, ITIH2, SMCHD1, DCAF7, CSNK2A2, ASNS, DDX1, KIFC1, OSBPL1A, TAF9B,
BAZ1B, RAB34, KDM1A, ROCK1, ALPL, UPF1, PIP4P1, CMIP, SLC7A1, PRSS2, CMBL, MRPS6, SGTA, TMEM59, IPO8, SERINC1, LRWD1, IRGQ, USP28, SPOCK1, REEP4, ZNF24, MTHFD2, TRIM28

Lower abundance (98):
ABCB10 ABCC5 ABR ACSL4 AGTRAP ANKMY2 ATP6V0D2 AUP1 BLVRB CAT CCDC171 CDC123 CHLSN CIROZ CLIP1 COA6 CPOX CRABP2 CTSC DGCR8 DNAJB14 DOK3 EAF1 EEF1D EPHA2
ETFB EVL FAM3A FREM2 FUCA2 GAP43 GPN1 GPX1 GPX2 HEXIM1 HLA-G IL18 ITGA2 ITSN2 JUN KRT73 LAMB1 LIMS1 LIPA LMNA LPP LRCH3 LRP1 LRPAP1 LYAR
LYPLAL1 MRPL52 MTRF1 MYO1C MYOZ2 NHERF2 NHLRC3 NPC2 OR7E7P OSTF1 OXSM P4HA1 PALM PDIA3 PDLIM5 PLCB3 PLEKHA5 PLOD1 PPCS PPL PUM2 PVR PXDN QKI RASAL1
REEP5 RHOC S100A14 SDHAF2 SHCBP1 SIDT1 SNAP23 STK3 STRIP2 SUCLG2 TACC1 TCOF1 TEX264 TMEM214 TMOD3 TPBG UTRN VDAC1 WASH6P WDR62 ZFAND6 ZFC3H1 ZNHIT2

Set: COR-L303
cell line derived from -666 (Catalogue of Somatic Mutations In Cancer)
Link: https://cellmodelpassports.sanger.ac.uk/passports/SIDM00510
